Organism: Mus musculus
Source: Mouse Genome Informatics, Mammalian Phenotype annotations of single-gene genotypes
Further genes annotated only to more specific terms: 786

Genes whose perturbation gives this phenotype (2):
- Drc5 (dynein regulatory complex subunit 5): Tcte1<tm1a(KOMP)Wtsi>/Tcte1<tm1a(KOMP)Wtsi> PMID:28630322
- Oca2 (oculocutaneous albinism II): Oca2<p-6H>/Oca2<p-6H> PMID:5565073

Phenotype: abnormal gametes
anomaly of any mature reproductive cell, ovum or spermatozoon, capable of fusing with a cell of similar origin, but opposite sex, to produce a zygote
Identifier: MP:0001124
Parent terms: is a abnormal germ cell morphology
Child terms with annotated genes: absent gametes (247); oligozoospermia (387); teratozoospermia (426); necrospermia (14)
